Relations of Homo sapiens PRDX4 in curated interaction databases, through Pathway Commons

PRDX4 interacts with A1BG (BioGRID) [PMID 21988832]; AAR2 (BioGRID) [PMID 28515276]; ACP1 (BioGRID) [PMID 28675297]; ACTN1 (BioGRID) [PMID 35831314]; AGR2 (BioGRID) [PMID 30575818, 31436131]; AKAP1 (BioGRID) [PMID 34079125]; ALG12 (BioGRID) [PMID 21988832]; APOB (BioGRID) [PMID 21988832]; AR (BioGRID) [PMID 32814769]; ARHGAP25 (BioGRID) [PMID 32203420]; ARHGAP32 (BioGRID) [PMID 32203420]; ARHGAP39 (BioGRID) [PMID 32203420]; ARHGEF12 (BioGRID) [PMID 32203420]; ARHGEF17 (IntAct/BioGRID) [PMID 32203420]; ARHGEF39 (BioGRID) [PMID 32203420]; ATF2 (BIND) [PMID 15546613]; ATOH1 (BioGRID) [PMID 27542412]; ATXN1 (IntAct/BioGRID) [PMID 25959826, 32814053]; ATXN3 (BioGRID) [PMID 30455355]; AURKA (IntAct/BioGRID) [PMID 32707033, 32989298]; AURKB (BioGRID) [PMID 36736316]; AXL (IntAct/BioGRID) [PMID 35384245]; BAP1 (BioGRID) [PMID 35446349]; BICD1 (BioGRID) [PMID 28718761]; BIRC3 (BioGRID) [PMID 30948266].
PRDX4 interacts with BMI1 (IntAct/BioGRID) [PMID 24457600, 34316702]; BTRC (HPRD) [PMID 18296647]; CALR3 (BioGRID) [PMID 31056421]; CANX (IntAct) [PMID 17644091]; CBL (BioGRID) [PMID 36470425]; CCNF (BioGRID) [PMID 36114006]; CDK7 (BioGRID) [PMID 36042349]; CDR1 (BioGRID) [PMID 36508830]; CFHR1 (BioGRID) [PMID 21988832]; CFHR3 (BioGRID) [PMID 21988832]; CFTR (IntAct) [PMID 29924966, 36012204]; CHMP4B (BioGRID) [PMID 31586073]; CHMP4C (BioGRID) [PMID 31586073]; CIC (BioGRID) [PMID 29844126]; CIT (BioGRID) [PMID 31586073]; CLIC1 (BioGRID) [PMID 21988832]; CLPP (BioGRID) [PMID 31536960]; CLTC (BioGRID) [PMID 35831314]; COL1A1 (IntAct) [PMID 26848503]; COL6A1 (BioGRID) [PMID 31536960]; COLEC10 (HPRD) [PMID 16236267]; COPA (BioGRID) [PMID 35271311]; COPB2 (BioGRID) [PMID 35271311]; COPE (BioGRID) [PMID 35271311]; COX15 (IntAct/BioGRID) [PMID 29128334].
PRDX4 interacts with CRY1 (BioGRID) [PMID 25756610]; CSNK1E (IntAct/BioGRID) [PMID 23455922]; CTCF (BIND) [PMID 15669143]; CTSB (BioGRID) [PMID 34709727]; CTSL (BioGRID) [PMID 34709727]; CTSS (BioGRID) [PMID 34709727]; CUL2 (IntAct/BioGRID) [PMID 21145461]; CUL3 (IntAct/BioGRID) [PMID 21145461, 35563538]; CYP27A1 (BioGRID) [PMID 21988832]; DDRGK1 (BioGRID) [PMID 32807901]; DNAJB11 (BioGRID) [PMID 33957083]; DNAJB9 (BioGRID) [PMID 33957083]; DNAJC10 (BioGRID) [PMID 33957083]; DNAJC25 (BioGRID) [PMID 33957083]; DNAJC3 (BioGRID) [PMID 33957083]; DPP4 (BioGRID) [PMID 34709727]; DUSP13A (BioGRID) [PMID 28675297]; DUSP13B (BioGRID) [PMID 28675297]; DUSP23 (IntAct/BioGRID) [PMID 21900206]; DVL2 (BioGRID) [PMID 36398662]; DYRK2 (IntAct) [PMID 32707033]; E2F1 (BIND) [PMID 11799066, 11799067]; E2F2 (BIND) [PMID 11799066]; E2F3 (BIND) [PMID 11799066]; E2F4 (BIND/BioGRID) [PMID 11799066, 11799067, 15525513, 15782160, 35253629].
PRDX4 interacts with ECT2 (BioGRID) [PMID 31586073]; EED (BioGRID) [PMID 24457600]; EFTUD2 (BioGRID) [PMID 28515276]; EGLN3 (BioGRID) [PMID 26972000]; EIF4E (BioGRID) [PMID 35831314]; EIF4G1 (HPRD) [PMID 12054647]; ENO1 (BioGRID) [PMID 22658674]; EP300 (BioGRID) [PMID 33742100]; EPHA10 (IntAct/BioGRID) [PMID 35384245]; ESR1 (IntAct/BioGRID) [PMID 31527615]; ESR2 (IntAct) [PMID 21182203]; EWSR1 (BioGRID) [PMID 24999758]; EZH2 (BioGRID) [PMID 36517590]; FADD (IntAct/BioGRID) [PMID 30561431]; FBXO42 (BioGRID) [PMID 36129980]; FOXO1 (BioGRID) [PMID 36964488]; GABARAP (IntAct) [PMID 20562859]; GABARAPL1 (IntAct) [PMID 20562859]; GABARAPL2 (IntAct) [PMID 20562859]; GLTPD2 (BioGRID) [PMID 21988832]; GRN (IntAct) [PMID 26370502]; GSPT1 (BioGRID) [PMID 35831314]; H2AX (IntAct/BioGRID) [PMID 20000738]; H3-3A (BIND) [PMID 15669143]; H3-3B (BIND) [PMID 15669143].
PRDX4 interacts with HADHA (BioGRID) [PMID 31536960]; HDAC5 (BioGRID) [PMID 21081666]; HDAC6 (IntAct/BioGRID) [PMID 21900206, 35676659]; HEXIM1 (BioGRID) [PMID 29845934]; HOOK2 (IntAct) [PMID 34882091]; HSP90B1 (BioGRID) [PMID 31536960]; HSPA1A (BioGRID) [PMID 32687490]; HSPA1B (BioGRID) [PMID 32687490]; HSPA4 (BioGRID) [PMID 31536960]; HSPA5 (BioGRID) [PMID 32457219, 33957083]; HSPA7 (BioGRID) [PMID 32687490]; HSPA8 (BioGRID) [PMID 32687490]; HUWE1 (BioGRID) [PMID 25147182]; IFI16 (BioGRID) [PMID 31665637]; INS (BioGRID) [PMID 32457219]; JUN (BIND/IntAct) [PMID 15546613, 25609649]; KDF1 (BioGRID) [PMID 32239614]; KIF14 (BioGRID) [PMID 31586073]; KIF20A (BioGRID) [PMID 31586073]; LBP (IntAct/BioGRID) [PMID 21988832]; LGALS9 (BioGRID) [PMID 31995728]; LRRC59 (BioGRID) [PMID 34079125]; LRRK2 (IntAct/BioGRID) [PMID 31046837]; MAP1LC3A (BioGRID) [PMID 24067654]; MAP4K2 (IntAct/BioGRID) [PMID 21900206].
PRDX4 interacts with MAPT (IntAct) [PMID 35063084]; ME2 (BioGRID) [PMID 31536960]; MOV10 (BioGRID) [PMID 22658674]; MRPL58 (IntAct/BioGRID) [PMID 20186120]; MT-CO1 (BioGRID) [PMID 21988832]; MYC (BioGRID) [PMID 35013218]; MYCN (BioGRID) [PMID 35013218]; NCF1 (IntAct/BioGRID) [PMID 30833792]; NIN (BioGRID) [PMID 28718761]; NPM1 (BioGRID) [PMID 23402259]; NR2C2 (BioGRID) [PMID 30463901]; NR4A1 (IntAct/BioGRID) [PMID 21900206, 21988832]; NTRK1 (BioGRID) [PMID 25921289]; NXF1 (BioGRID) [PMID 22658674]; OTUD1 (BioGRID) [PMID 36357400]; P4HB (IntAct) [PMID 21057456]; PAICS (BioGRID) [PMID 31536960]; PDIA3 (IntAct) [PMID 21057456]; PDIA4 (BioGRID) [PMID 34079125]; PDIA6 (IntAct) [PMID 21057456]; PHPT1 (BioGRID) [PMID 28675297]; PIH1D1 (BioGRID) [PMID 28515276]; PLD4 (BioGRID) [PMID 35007762]; PLEKHA4 (BioGRID) [PMID 31091453]; PLG (BioGRID) [PMID 21988832].
PRDX4 interacts with PMAIP1 (BioGRID) [PMID 32913203]; POC1B (BioGRID) [PMID 37689310]; POLR2A (BIND) [PMID 15899964]; PPP2R2B (IntAct) [PMID 19156129]; PPT1 (BioGRID) [PMID 26217791]; PRC1 (BioGRID) [PMID 31586073]; PRDX1 (BioGRID/HPRD) [PMID 9388242, 21988832, 33961781]; PRDX2 (BioGRID) [PMID 21988832]; PRDX3 (BioGRID) [PMID 21988832]; PRKCZ (IntAct/BioGRID) [PMID 29491746, 32707033]; PRKN (BioGRID) [PMID 35256949, 35509820]; PRMT1 (BioGRID) [PMID 34728620]; PRPF8 (BioGRID) [PMID 28515276]; PSMB7 (BioGRID) [PMID 35831314]; PTBP2 (BioGRID) [PMID 34133714]; PTP4A2 (BioGRID) [PMID 27432908]; PTPN1 (BioGRID) [PMID 28675297]; PYCR1 (BioGRID) [PMID 31536960]; PYCR2 (BioGRID) [PMID 31536960]; RAF1 (BioGRID) [PMID 36244648]; RARA (BioGRID) [PMID 23402259]; RBL1 (BIND) [PMID 11799066]; RBL2 (BIND) [PMID 11799066, 15525513]; RBM39 (BioGRID) [PMID 28302793]; RC3H1 (BioGRID) [PMID 26170170].
PRDX4 interacts with RCHY1 (BioGRID) [PMID 21988832]; RCN2 (BioGRID) [PMID 31536960]; RECQL4 (BioGRID) [PMID 29229926]; RIGI (BioGRID) [PMID 32513696]; RNF113A (BioGRID) [PMID 35819319]; RNF43 (BioGRID) [PMID 34702444]; RPAP3 (BioGRID) [PMID 35831314]; RPL5 (HPRD) [PMID 12054647]; RPLP1 (HPRD) [PMID 12054647]; RPS13 (HPRD) [PMID 12054647]; RUFY1 (BioGRID) [PMID 36282215]; RYBP (IntAct) [PMID 34316702]; SEC61B (BioGRID) [PMID 34079125]; SEC62 (BioGRID) [PMID 32788342]; SFN (BioGRID) [PMID 35831314]; SIRT7 (BioGRID) [PMID 22586326]; SLFN11 (BioGRID) [PMID 33863777]; SNAI1 (BioGRID) [PMID 29331416]; SOD1 (IntAct/BioGRID) [PMID 29128334]; SULT2A1 (BioGRID) [PMID 21988832]; SYNE3 (BioGRID) [PMID 34079125]; TAF1 (BIND) [PMID 15899964]; TBXA2R (IntAct/BioGRID) [PMID 17644091]; TCF7L2 (IntAct/BioGRID) [PMID 30833792]; TCTN1 (IntAct/BioGRID) [PMID 26638075].
PRDX4 interacts with TERF1 (BioGRID) [PMID 20811636]; TERF2 (BioGRID) [PMID 20811636]; TGOLN2 (BioGRID) [PMID 35696571]; TLN1 (BioGRID) [PMID 22863883]; TNIP2 (BioGRID) [PMID 27609421]; TRIM14 (BioGRID) [PMID 29053956]; TRIM25 (BioGRID) [PMID 29117863]; TRIM67 (BioGRID) [PMID 36215168]; TTF2 (BIND/IntAct/BioGRID/HPRD) [PMID 12927788]; TUBG1 (BioGRID) [PMID 22863883]; TXNDC5 (IntAct) [PMID 21057456]; UBC (BioGRID) [PMID 28190767]; UBE2M (BioGRID) [PMID 28581483]; UBL4A (BioGRID) [PMID 23246001]; UFL1 (BioGRID) [PMID 32807901]; UGT2B7 (IntAct) [PMID 24366439]; VAPA (BioGRID) [PMID 34079125]; VAV1 (BioGRID) [PMID 32203420]; VCP (BioGRID) [PMID 35562734]; VIRMA (BioGRID) [PMID 29507755]; VTN (BioGRID) [PMID 21988832]; WDR5B (BioGRID) [PMID 37689310]; ZDHHC5 (IntAct) [PMID 31402609]; ZNF593 (BioGRID) [PMID 22939629]; ZNF598 (BioGRID) [PMID 28685749].
PRDX4 interacts with ZRANB1 (BioGRID) [PMID 35944360].